Organism: Rattus norvegicus
Source: TransmiR v3, ChIP-seq

Level 1: binding at a predicted promoter (12):
rno-mir-128-2, rno-mir-191b, rno-mir-2985, rno-mir-3568, rno-mir-3575, rno-mir-3583, rno-mir-488, rno-mir-6320, rno-mir-6321, rno-mir-6327, rno-mir-673, rno-mir-761

Level 2: binding at a promoter supported by high-throughput data (1):
rno-mir-3550

Transcription factor: Ino80 (INO80 complex ATPase subunit)
